Relations of Homo sapiens RNMT in MSigDB transcription factor motif sets, through Pathway Commons

RNMT has its expression controlled by AR; ELK1; FOXA1; GABPA; GABPB2; LEF1; MAZ.